fibrous
Homo sapiens, Harmonizome dataset GeneRIF Biological Term Annotations

Set type: biological term
Association: gene-biological term associations from literature-supported statements describing functions of genes
Measurement: association by literature curation

Genes (69):
- WRN (WRN RecQ like helicase)
- EWSR1 (EWS RNA binding protein 1)
- MCM2 (minichromosome maintenance complex component 2)
- EZR (ezrin)
- FBN1 (fibrillin 1)
- MKI67 (marker of proliferation Ki-67)
- PDGFRB (platelet derived growth factor receptor beta)
- GNAS (GNAS complex locus)
- MMP13 (matrix metallopeptidase 13)
- PCSK6 (proprotein convertase subtilisin/kexin type 6)
- SMAD3 (SMAD family member 3)
- EREG (epiregulin)
- SMAD2 (SMAD family member 2)
- CREB1 (cAMP responsive element binding protein 1)
- ELANE (elastase, neutrophil expressed)
- NF1 (neurofibromin 1)
- HLA-A (major histocompatibility complex, class I, A)
- CDKN2A (cyclin dependent kinase inhibitor 2A)
- STAT6 (signal transducer and activator of transcription 6)
- GPR132 (G protein-coupled receptor 132)
- CABYR (calcium binding tyrosine phosphorylation regulated)
- CD163 (CD163 molecule)
- PTHLH (parathyroid hormone like hormone)
- FGF2 (fibroblast growth factor 2)
- SNAI2 (snail family transcriptional repressor 2)
- CCN2 (cellular communication network factor 2)
- FXYD5 (FXYD domain containing ion transport regulator 5)
- NAB2 (NGFI-A binding protein 2)
- PLIN2 (perilipin 2)
- MYC (MYC proto-oncogene, bHLH transcription factor)
- HMGA2 (high mobility group AT-hook 2)
- RGS5 (regulator of G protein signaling 5)
- GP6 (glycoprotein VI platelet)
- CCND1 (cyclin D1)
- BMP2 (bone morphogenetic protein 2)
- FGF23 (fibroblast growth factor 23)
- TP53 (tumor protein p53)
- AKT1 (AKT serine/threonine kinase 1)
- MMP2 (matrix metallopeptidase 2)
- CTNNB1 (catenin beta 1)
- MMP9 (matrix metallopeptidase 9)
- ACTA2 (actin alpha 2, smooth muscle)
- CD34 (CD34 molecule)
- TYMP (thymidine phosphorylase)
- NOS2 (nitric oxide synthase 2)
- BTC (betacellulin)
- GRIA2 (glutamate ionotropic receptor AMPA type subunit 2)
- TGFB1 (transforming growth factor beta 1)
- RB1 (RB transcriptional corepressor 1)
- CRP (C-reactive protein)
- MTOR (mechanistic target of rapamycin kinase)
- VIM (vimentin)
- HBEGF (heparin binding EGF like growth factor)
- FIBP (FGF1 intracellular binding protein)
- CD44 (CD44 molecule (IN blood group))
- SLC25A31 (solute carrier family 25 member 31)
- IGF2 (insulin like growth factor 2)
- PROCR (protein C receptor)
- ANPEP (alanyl aminopeptidase, membrane)
- ROPN1 (rhophilin associated tail protein 1)
- TWIST1 (twist family bHLH transcription factor 1)
- POSTN (periostin)
- PLA2G7 (phospholipase A2 group VII)
- DES (desmin)
- SNAI1 (snail family transcriptional repressor 1)
- AKAP3 (A-kinase anchoring protein 3)
- EPCAM (epithelial cell adhesion molecule)
- CDH1 (cadherin 1)
- SMAD4 (SMAD family member 4)
